hsa-miR-550a
Homo sapiens, Harmonizome dataset TargetScan Predicted Conserved microRNA Targets

Link: http://www.targetscan.org/cgi-bin/targetscan/vert_70/targetscan.cgi?mirg=hsa-miR-550a
Set type: microRNA
Association: target gene-microRNA associations predicted using conserved miRNA seed sequences
Measurement: association by computational motif search

Genes (241):
BRD1, KCNMB4, CDK13, APPL2, GP1BA, PDGFRA, PSME1, ADPRH, MAN1A1, OSBPL8, DPEP2, NT5DC3, WTAP, DDX17, SLAMF8, ADAMTS6, USP54, CD1C, PAPOLA, STYX, RPP25, SLC9A9, TRIM46, KCNQ5, TRIM27,
STK35, TRIM44, RTL3, SV2A, GJC1, ACTMAP, IL20RA, KHDC4, PAPOLB, ZNF516, TTC39C, CCDC6, RETREG2, RTL9, P2RY14, TPBGL, EFS, XRN1, RNF43, CTPS2, C1QTNF2, CENPO, AKIRIN1, HIF3A, CDK6,
CACNB3, TMEM151B, KCNE1, CCDC68, MEF2A, DPYSL5, NCMAP, RBSN, DNAJC16, CNNM1, CAB39, CDH5, INPP5K, TERF2, CNST, FAAP20, TRAK2, ST6GALNAC6, UNC5A, MED26, DNMT3B, MEGF8, PPP1R12C, BARX1, ABCG4,
SHISA2, PLPP6, UBOX5, GSG1L, AHCTF1, SEMA4C, LSAMP, MAP6D1, UPP2, SOX4, MYT1, IGDCC4, SPOUT1, DPF3, PDRG1, XPO5, ATG14, VSX2, NXF1, MAP3K20, KLHL12, PTPN3, TMEM106A, ARHGEF12, ANKFY1,
ZSWIM6, RUNX2, ZNRF1, TIFAB, DBT, TRAF4, KCNN3, TXLNA, TACSTD2, IL25, PLAAT5, ANKRD13B, GARRE1, SOX11, ATXN7L3, YAF2, DCAF5, HOXB13, PDLIM2, TRIM9, TM9SF4, EPHA5, PHOX2B, TMEM178B, LRP1B,
UBE2Q1, KAT2A, ENTREP3, RIOX2, EBF1, ZFPM2, SPEG, PAX8, IGSF1, GABARAP, SURF4, KLHL6, SCRT2, WDR45B, BMP8B, TBR1, MTDH, OSBPL5, RAPGEF3, PCBP2, CDC73, RBM24, ACTN1, GNL1, RMND5A,
TBKBP1, NRXN1, NUDT4, TENM2, LOC253044, TMEM248, CCDC9B, YTHDF3, LUC7L3, ULK2, HECTD1, CNOT12, CGNL1, FAT2, COL19A1, GABRA3, LNPK, RNASE13, KLF14, FZD5, CDC50B, WWTR1, LIMD1, MTMR12, SMC1A,
LAMP1, OXSR1, ACAN, FBXL7, PPARA, HNRNPUL2, CEP85L, XKR6, SIKE1, PHACTR2, LRTOMT, ZKSCAN8, RAB34, SETD6, SP1, VWA3A, TSTD2, THSD7A, CACNA1B, STK4, SLC12A5, ZNF704, TRAF7, METTL16, ADCY1,
IRAG1, PARVA, SUV39H1, GPR85, CTIF, BAZ2A, GTPBP10, SEC62, SYT9, NAT9, PLCXD3, HLCS, PLEKHA6, TMEM86A, DDHD1, GSK3B, TANC2, ARNT2, CPEB4, LYPD6, TMEM63C, EGR3, FAM168B, IPO7, RORA,
KNCN, PPARGC1B, ZDHHC9, LRRC55, HDAC4, PI15, YIPF6, LCOR, NTN1, PITPNM3, CALN1, FMNL3, STX1B, SCN2B, TRABD2B, SLC22A23
